# atonic seizures

Organism: Homo sapiens
Source: Harmonizome dataset HPO Gene-Disease Associations
Set type: phenotype
Association: gene-phenotype associations by mapping disease genes to disease phenotypes
Measurement: association by data aggregation

Seizures characterized by a sudden loss or diminution of muscle tone, which may be fragmentary, confined to a segment (limb, jaw, head), or massive, leading to a slumping to the ground . (Human Phenotype Ontology, HP_0010819)

Genes (10):
ADGRV1 CHD2 GABRA1 GABRG2 GOSR2 PCDH19 PRICKLE1 SCN1A SCN1B SCN9A

Link: http://compbio.charite.de/hpoweb/showterm?id=HP:0010819
